# Kat2b (K(lysine) acetyltransferase 2B)

Organism: Mus musculus
Source: TFLink, small- and large-scale evidence

Targets (10):
- Gm10719
- Gata4 (GATA binding protein 4)
- Myod1 (myogenic differentiation 1)
- Npr1 (natriuretic peptide receptor 1)
- Irs1 (insulin receptor substrate 1)
- Gm11168
- Mef2c (myocyte enhancer factor 2C)
- Gm10720
- Gm10717
- Gm10718
